Organism: Homo sapiens
Source: DisGeNET, all sources
Class: Disease or Syndrome

Score below 0.1, mostly text-mined (6):
VEGFA HMGB1 HMOX1 MMP9 MMP14 SIRT1

Disease: Proliferative diabetic retinopathy - quiescent
UMLS: C0730281
